Gene list: ZNF331 human tf ARCHS4 coexpression
Species: Homo sapiens
Database: Enrichr library ARCHS4 TFs Coexp
Set type: genes whose expression correlates most with the named gene across public RNA-seq samples
Resource: http://amp.pharm.mssm.edu/archs4

Genes (299):
ABCA9, ABTB3, AC016712.1, ACKR2, ACOXL, ACVR1C, ADAMTSL3, ADGRG2, AEBP2, AGO3, AKAIN1, AKR1B15, AL049794.1, ANKRD12, ANKRD44, AP002962.1, AP006285.1, AP006285.2, AP4S1, ARFGEF3, ARID4B, ASB3, ATXN7, B3GALNT1P1, BBIP1,
BLOC1S6, BRS3, BTG2, C11orf71, C2CD4A, C2orf92, C4orf36, CA5A, CATSPER2, CCDC122, CCNC, CCT6P2, CDKL5, CFAP69, CFAP92, CFAP97D1, CH507-42P11.8, CHD1, CHD2, CHGA, CHGB, CHMP1B, CLK1, CLN8, CNBD2,
CNOT4, CPE, CPNE8, CREM, CRYBA2, CSRNP1, CTC-281F24.3, CTD-2521M24.4, CXCR4, CYB5R5, CYP4V2, CYSLTR1, DDHD1, DENND4A, DMAC2L, DNAJC3, DNTTIP2, DOP1A, EFCAB12, EGR1, EGR4, ELAPOR1, ELL2, ENPP2, EPC1,
ERO1B, EXOSC6, F2RL3, FAM153CP, FAM221A, FAM228B, FAM241A, FAM74A4, FAM76A, FBXO48, FCAR, FFAR1, FICD, FNIP1, FOS, FOSB, FOXO1, GABRB3, GAD2, GC, GCG, GIPR, GLB1L3, GPR119, GPRIN3,
GSTO2, GTF2IRD2, GXYLT1P4, HCAR1, HEATR4, HELB, HYKK, ICOSLG, IGFL4, INO80D, INTS6, INTU, IQCN, IZUMO1, IZUMO2, JMJD1C, JUNB, JUND, KCNC4, KCNE4, KCNH6, KCNK16, KCNK3, KDF1, KIAA1328,
KIR3DX1, KRT18P7, LCLAT1, LHFPL5, LINC02898, LRRC36, LRRC37A14P, LRRC37B, LRRC74B, MAP3K8, MAS1, MCF2L2, MDM4, METTL25B, MIDEAS, MOB1B, MOGAT3, MORC4, MORN3, MPV17L, MRAP2, MRLN, MTRFR, MYO3A, N4BP2L2,
NAA20, NAF1, NANOG, NIFKP8, NOCT, NOL4, NPAP1, NPAS4, NPFFR1, NR4A1, NR4A3, NT5DC3, NUGGC, OLA1P3, OLR1, OPA3, OPRM1, OR7D2, OTUD6A, PALS2, PARP15, PAX6, PCDHA9, PDE3B, PDK4,
PER1, PER2, PFKFB2, PHC3, PIGA, PIGP, PKD1L2, PLCH1, PLCXD3, PLEKHD1, PRDX3P4, PRKCE, PRXL2C, PTGR2, PTPRN, QRSL1P3, RAB33B, RASGEF1B, RBM23, REL, RFX6, RGPD5, RGPD6, RGS1, RGS9,
RICTOR, RIMKLBP2, RIMS2, RIN2, RNF125, RP11-153M7.3, RP11-16E23.4, RP11-278J20.2, RP11-305O4.2, RP11-307A17.2, RP11-33B1.1, RP11-385J1.3, RP11-386I23.1, RP11-437B10.1, RP11-470B22.1, RP3-391O22.1, RP5-1000K24.2, RPH3AL, SACK1F, SAMD8, SAR1A, SCG2, SCG3, SCG5, SELENOK,
SERTAD4BP, SHISAL2A, SHISAL2B, SLC25A45, SLC30A8, SLC35E3, SLC7A14, SLC7A2, SLFN12L, SPATA6L, SPIN3, SSR4, SSTR2, ST18, SUCLA2P3, TAF8, TAMALIN, TCAF2, THUMPD1, TM4SF4, TMC2, TMED4, TMEM116, TMEM192, TMEM213,
TNFAIP3, TRA2A, TSLIG3C, TSPYL1, TTC19, TTR, TVP23B, UNC80, UQCRHL, UVSSA, WDPCP, WDR97, WHAMM, WHAMMP3, WNT4, YPEL5, YWHAQP5, ZBTB10, ZBTB21, ZBTB25, ZBTB43, ZBTB8B, ZC3H12D, ZDBF2, ZFP36,
ZNF26, ZNF264, ZNF326, ZNF37A, ZNF37BP, ZNF382, ZNF431, ZNF483, ZNF506, ZNF548, ZNF562, ZNF567, ZNF621, ZNF665, ZNF674, ZNF716, ZNF793, ZNF8, ZNF814, ZNF826P, ZNF835, ZNF850, ZNF875, ZNF891
